Organism: Arabidopsis thaliana
Source: Gene Ontology annotations
Aspect: cellular component
Evidence codes: IDA direct assay; IMP mutant phenotype

Genes annotated directly (7):
- RAC10 (RAC-like 10): located in, IDA PMID:22984069
- KINESIN-13A (P-loop containing nucleoside triphosphate hydrolases superfamily protein): located in, IDA PMID:24280391
- ROPGEF4 (RHO guanyl-nucleotide exchange factor 4): located in, IDA PMID:22984069
- AT5G14550 (Core-2/I-branching beta-1,6-N-acetylglucosaminyltransferase family protein): is active in, IDA PMID:38525472
- FLA11 (FASCICLIN-like arabinogalactan-protein 11): located in, IDA PMID:34862967
- ROPGAP3 (Rho GTPase activating protein with PAK-box/P21-Rho-binding domain-containing protein): located in, IDA PMID:22984069
- NAC101 (NAC-domain protein 101): located in, IMP PMID:20952636

Further genes annotated to more specific terms (16):
AT2G16385, AT4G34600, CASP1, CASP2, CASP3, CASP4, CASP5, ESB1, GSO1, GSO2, LAC1, LAC13, LAC3, LAC5, MYB36, MYB39

GO term: secondary cell wall
A plant cell wall that is no longer able to expand and so does not permit growth. Secondary cell walls contain less pectin that primary cell walls. The secondary cell is mostly composed of cellulose and is strengthened with lignin.
Identifier: GO:0009531
Parent terms: is a plant-type cell wall
Child terms with annotated genes: Casparian strip (16)
